Organism: Homo sapiens
Source: miEAA, TransmiR Transcription factors precursor

microRNAs (2):
- hsa-mir-3159
- hsa-mir-580

microRNA set: ASF1A
